microRNA set: AASDHPPT
Species: Homo sapiens
Database: miEAA, miRTarBase mature

microRNAs (58):
hsa-miR-192-5p, hsa-miR-8064, hsa-miR-215-5p, hsa-let-7a-3p, hsa-miR-1185-1-3p, hsa-miR-576-3p, hsa-miR-34a-5p, hsa-miR-381-3p, hsa-miR-6754-3p, hsa-miR-27a-5p, hsa-miR-507, hsa-miR-194-3p, hsa-miR-186-5p, hsa-miR-4517, hsa-miR-524-5p, hsa-miR-412-3p, hsa-let-7b-3p, hsa-miR-4720-5p, hsa-miR-409-3p, hsa-miR-143-5p, hsa-let-7f-2-3p, hsa-miR-4666a-3p, hsa-miR-8069, hsa-miR-1272, hsa-miR-194-5p,
hsa-miR-6837-3p, hsa-miR-1185-2-3p, hsa-miR-3944-5p, hsa-miR-656-3p, hsa-miR-520d-5p, hsa-miR-300, hsa-miR-7849-3p, hsa-miR-148a-5p, hsa-miR-4642, hsa-miR-557, hsa-miR-1228-3p, hsa-miR-98-5p, hsa-miR-5011-5p, hsa-miR-5588-5p, hsa-miR-936, hsa-miR-34c-5p, hsa-miR-216b-3p, hsa-miR-132-3p, hsa-miR-4695-5p, hsa-miR-1322, hsa-miR-98-3p, hsa-miR-190a-3p, hsa-miR-221-5p, hsa-miR-8073, hsa-let-7f-1-3p,
hsa-miR-4789-5p, hsa-miR-449a, hsa-miR-2115-5p, hsa-miR-449b-5p, hsa-miR-4799-3p, hsa-miR-4477a, hsa-miR-802, hsa-miR-377-3p
